Transcription factor: NR2C1 (nuclear receptor subfamily 2 group C member 1)
Species: Homo sapiens
Database: ChEA3 tissue library, lung
Content: genes co-expressed with the factor in samples of this tissue

Co-expressed genes (300):
RBM39, DCAF8, SRSF10, IFT80, REV1, PTCD3, KHDC4, RP11-474G23.1, PRPF38B, ZRANB2, DDX12P, AC005307.3, OR10AE3P, RRP7BP, PIBF1, RP11-49P4.7, PITX3, CTD-2139B15.1, WDR70, ZNRF2P3, AC145212.1, KIF4B, H2AC10P, FNBP4, DAP3,
PAXBP1, AC006538.4, TRMT11, RP11-475E11.9, ITFG2, H2BC13, PPOX, CALR3, HAPLN2, RP11-109L13.5, EXOSC3, RTEL1, OR8B9P, AC006486.9, MYSM1, CENATAC, SRSF5, RP11-77K12.1, RBM19, PRP4K, PHOSPHO2, CCNT2, RP5-862P8.3, MARCHF7, KLF2P3,
BOLA2P1, DCUN1D4, BRD8, HNRNPA2B1, PRPF39, ZNF767P, H2AC3P, DDX5, CTB-60B18.22, ACAD9, LRPPRC, TM2D1, RP11-33B1.1, ATXN7L2, THUMPD2, ST7L, GCFC2, RBM15, CT62, UNCX, ID3, AURKB, VSIG8, AF131216.1, MAP3K14,
MICU3, GPHN, SYCP2L, VAX2, CRH, EMG1, FANCL, H4C3, LUC7L3, CTB-14A14.2, H3C8, ABCC11, H2BC7, HCG4P5, SRSF7, H2AC11, LUC7L2, H2BC4, RP11-96L14.8, KCNK15, HOXD11, GBX2, TROAP, TIA1, PMS2P1,
CCDC142, NDUFC2-KCTD14, EXOC1, DDX27, SRBD1, RP11-22B23.1, MEOX1, THADA, AC018712.2, RMND1, RAD51AP1, TEKT4P2, PMS2P4, RCC1, CPNE8, DHX37, NUP43, HJURP, SRRM1, TAF13, TTC21B, PHF20, GALT, WDR4, SAP30BP,
NOP58, C19orf81, SRSF2, KLF14, MECR, ADGRF3, SPIDR, CDCA3, AC004987.10, MAGOHB, ZNF852, DAMA-236L13.20, TGIF1, MSANTD2, CALM2, MTERF2, BRME1, RP1-169K13.3, RBM33, RAB28, WT1, DNAJA1, NUP35, TCHH, KCTD13,
CROCCP2, ATG14, H2BC15, EML4, GARIN5A, DDX31, DNAAF19, CEP83, DNAJC11, ARL14, ARGLU1, SLC45A1, H4C16, MINDY4, CCR10, XXBAC-BPG246D15.9, L3HYPDH, MAP4K3, UBE2C, LNP1, STX16, RNGTT, NSUN6, MNAT1, RBM14-RBM4,
RP11-977G19.10, MRPS25, TRA2A, RPS6KB2, RP11-1021N1.1, TFAP2C, UFSP1, PPP6R3, ZCCHC7, NOP2, SPMAP2L, GJB7, ZDHHC17, EXOSC10, SON, NFATC2IP, TPM3, ZNF586, CEPT1, METTL3, SNRNP70, OTUD6B, RP11-140C5.3, TAF2, NPY,
RBM25, CCNL2, RBM6, PTPN1, PEX14, RAD1, ZNF786, SLC25A36, PAX3, AC093838.4, PPIG, AHI1, CHTF18, DDX20, AJM1, MAT2A, CDK5RAP3, NEK3, RNF216, PPIL4, OGA, WDR35, AC104532.2, NDUFAF7, ACAD10,
NUP42, ALG8, ANKRD63, TFPI2, KATNA1, AC141586.5, GBA2, ANAPC7, PRPF18, HP1BP3, PANK4, RBM26, GDF9, ANKRD39, SRSF11, FOXJ3, LEKR1, PPP1R21, RSRC2, PMS2, FAM133B, FAM76B, ADRA2C, LETMD1, TMEM134,
IGHMBP2, ATP6V0A1, RP11-209A2.1, THOC2, PRKAA1, RRAGB, TMEM217, H4C5, RP11-53M11.5, EDRF1, SPICE1, RFC5, DMTF1, FAM117A, RP11-446E24.4, WRN, TMEM259, USP21, FBF1, MYBBP1A, PUS7, PMF1-BGLAP, DELE1, ANAPC4, CEP128,
PRKDC, SLC4A7, FIGNL2, CCDC66, TTC14, SFPQ, RP11-305E17.4, FAHD2A, MED21, MKLN1, RPS21, USP45, GGA3, DNAH14, AL358852.1, SART3, TRMT61B, CACNB1, C2CD5, AUP1, CKS1B, KCNC3, USP36, CGAS, SF3B1
